microRNA set: Fnip1
Species: Mus musculus
Database: miEAA, miRTarBase mature

microRNAs (6):
- mmu-let-7b-5p
- mmu-miR-129-5p
- mmu-miR-26a-5p
- mmu-miR-30e-5p
- mmu-miR-692
- mmu-miR-9-5p
